Gene set: PMC9761064-CAM4-11-5050-s002.xlsx-Sheet1-Table S1 Representative Co-Expressed Genes Of HIVEP3 From LinkedOmics And Survial Analysis In The TCGA-LAML Cohort HIVEP3
Species: Homo sapiens
Database: Enrichr library Rummagene transcription factors
Study: PMC9761064
Set type: gene sets mined from supplementary tables of open-access papers
Resource: https://rummagene.com/

Genes (36):
CYTH4, FAM168A, FXR1, IFT52, TMPRSS6, INPP5F, CALR, SLC25A38, NADK2, SREBF2, RPL15, STAR, RPL24, LCMT1, RPL34, NEK6, AHR, SH3TC1, ELK3, TGIF1, MNAT1, STIM2, CASP6, ITGAL, COX7A2L,
TAP2, SRC, ITPKA, RHOBTB2, PLXNB2, CHRNB1, KCTD17, SCCPDH, SH3BP2, PAK1, NGLY1
